# PMC2883595-pgen.1000983.s002.xls-Down-genesymbol

Organism: Homo sapiens
Source: Enrichr library Rummagene signatures
Set type: gene sets mined from supplementary tables of open-access papers
Resource: https://rummagene.com/

Labelled down (389):
CCNA2, DZIP3, RETSAT, TMPO, CGAS, PPP6R3, POLA1, RNF5, SPTY2D1, TMEM87A, LCOR, ARL6IP1, UBE2C, H4C5, DIAPH3, FEN1, EP400, CENPU, PLP2, SPIN4, TBC1D31, H4C14, HACD2, TTK, NCAPG2,
HAUS6, AMER1, CDCA2, CCNF, PTPRK, TROAP, AGPAT1, CCP110, SPC25, MICA, STIL, H2BC11, HSD17B11, TAS2R20, KIF18A, H3C13, MICB, TNPO2, UGGT1, TAS2R14, CENPL, PFDN4, RUMY1, NEIL3, QRFPR,
CENPI, HMGB2, AAK1, MT2A, NCEH1, KIF11, MMS22L, TAS2R4, ERCC6L, KIF20A, NUF2, POLQ, MTFR2, CKAP2L, H4C13, TAS2R30, SGO2, MBOAT7, KIF14, TDG, TAS2R36, FBXO5, ULBP2, ALG3, NSD3,
UBE2S, PCLAF, STK35, LYAR, ANP32E, USP37, LIN9, PIMREG, BRIP1, NCAPD3, PTTG2, GNAQ, PRR11, NCAPH, GRID2, MCM10, MLLT11, SERPINH1, TICRR, RFWD3, HK2, SKA2, KMT5A, ELOVL6, MKI67,
KLHL8, SKP2, MIS18BP1, ESCO2, BAZ2A, H4C6, CRABP2, HSPA1B, TPX2, DNA2, RPGRIP1L, KNSTRN, CKS1B, CENPQ, MAP1B, CEP57, CDCA3, ADGRL3, CCDC47, TXNIP, CLSPN, SSR2, HELLS, RNF121, ESPL1,
MAD2L1, FBN2, H4C3, PIGW, KIF18B, NCAPG, DCK, PHTF2, SPC24, DDX21, CA2, WWP1, RTTN, PLK4, POLR3G, H4C12, TRMT6, HASPIN, SMAD2, CHD9, VDAC2, AAR2, ATL2, KNTC1, XRCC2,
LGI2, ACLY, PHIP, YEATS2, QSER1, FANCI, SPRING1, DPYSL2, GJA1, TOP2A, ESYT1, TAS2R19, GOLGA4, BRIX1, G2E3, ERI2, ULBP1, CENATAC, RBM14, REEP4, NEK2, H2BC5, TCERG1, RPL27A, SLC29A1,
KIF15, SGO1, SLC41A2, ARV1, H4C8, CDC25A, DSE, HECTD2, KCNQ5, SLC39A14, RBM14-RBM4, TRAPPC2, CEP128, PSMC3IP, ZNF280C, TAS2R31, PRC1, RAD51AP1, FOXM1, TRERF1, CDC45, THBS1, LATS1, PTBP2, PPME1,
CCNB1, ST6GALNAC5, H3C14, H4C4, SUZ12, FAM3C, CKAP5, IGF2BP2, NET1, CCDC18, LIN28B, TNC, TAS2R33, MCM8, HMMR, KIF4A, H2AC12, PLOD3, RUMY4, RPS26P11, JMJD6, MASTL, CENPF, PLK1, RPL32,
H2AC7, POC5, POM121C, ULBP3, PTTG3P, EMD, TMED10, HSPA1A, BORA, LRRC8B, H3C2, GINS1, H4C15, TTF2, GFM1, CEP55, CENPE, NUP58, SRPRB, H4C1, CCDC150, TLR6, LMNB1, CDC25C, RRM2,
POLE, DAW1, NUSAP1, CD200, UTP20, P2RX5, ARHGEF39, JADE1, TAS2R50, UBE2T, TAS2R45, ORC1, COL5A2, FBXO9, CMC2, ATAD2, EXO1, WDR76, CUZD1, POM121, HOXB6, SV2A, TAS2R46, E2F3, CEP295,
PIK3C2A, RPS26, SLC1A3, CBFB, USP1, H2AC8, KMT2A, SLC4A2, MPHOSPH9, ZWINT, EZH2, PTTG1, ARL6IP6, H4C9, NAPEPLD, CEP57L1, SLC39A6, SLC4A8, SGCB, RTKN2, CHEK1, ASPM, SLCO4A1, USP14, PYROXD1,
IQGAP3, DLGAP5, SPAG5, H4C16, CDKN1B, USF3, CYP24A1, EIF5A2, WNK1, KIF24, H4C2, WEE1, DSC2, WDR62, SHCBP1, CEP85, RPL7A, BUB1B, SPOPL, GPD2, CYB5A, DEPDC1, NCAPD2, SEMA3E, JADE2,
PRLR, DTL, CENPK, KIFC1, NFAT5, H2AC4, NMU, CAMSAP2, PLS1, SLC7A2, PTPRF, CCNE2, SUN2, KIF4B, RUMY3, RAD54L, AURKA, FANCA, SELENOT, TLR4, H2BC13, KHDC4, CIT, AKAP5, PCDH18,
NAA25, DPAGT1, CEP20, BUB1, H3C15, CIP2A, TAS2R13, EBPL, DCP1A, H4C11, CCDC34, CCNE1, TMEM97, GPR63, ARHGAP11A, SKA3, NDC80, TAS2R43, GEN1, PABIR2, POM121B, KIF2C, MLEC, KNL1, KRT80,
MRM2, ITGA4, BAG2, RUMY2, ZNF827, TLCD4, OPHN1, E2F8, ATAD5, DCC, MED11, KIF20B, H1-1, MT1X

Study: PMC2883595
